Organism: Homo sapiens
Source: Enrichr library Panther 2016
Set type: genes taking part in a curated pathway
Resource: http://www.pantherdb.org/pathway/

Genes (18):
- ADCY2 (adenylate cyclase 2)
- ADCY7 (adenylate cyclase 7)
- GNAI1 (G protein subunit alpha i1)
- GNAI2 (G protein subunit alpha i2)
- GNAI3 (G protein subunit alpha i3)
- GNAO1 (G protein subunit alpha o1)
- KCNK3 (potassium two pore domain channel subfamily K member 3)
- KCNK9 (potassium two pore domain channel subfamily K member 9)
- OPRD1 (opioid receptor delta 1)
- POMC (proopiomelanocortin)
- SNAP23 (synaptosome associated protein 23)
- SNAP25 (synaptosome associated protein 25)
- SNAP29 (synaptosome associated protein 29)
- STX3 (syntaxin 3)
- VAMP1 (vesicle associated membrane protein 1)
- VAMP2 (vesicle associated membrane protein 2)
- VAMP3 (vesicle associated membrane protein 3)
- VAMP8 (vesicle associated membrane protein 8)

Set: Opioid proopiomelanocortin pathway Homo sapiens P05917
